# tRNA (guanine(46)-N7)-methyltransferase activity

Organism: Xenopus laevis
Source: Gene Ontology annotations
Aspect: molecular function
Evidence codes: IEA electronic annotation; ISS sequence or structural similarity

Catalysis of the reaction: guanosine46 in tRNA + S-adenosyl-L-methionine = N7-methylguanosine46 in tRNA + S-adenosyl-L-homocysteine.

Genes annotated directly (1):
- mettl1.L (methyltransferase 1, tRNA methylguanosine L homeolog): enables, IEA; ISS

Identifier: GO:0008176
Synonyms: tRNA (guanine(46)-N7-)-methyltransferase activity; tRNA (guanosine(46)-N(7))-methyltransferase activity; tRNA (guanosine(46)-N7)-methyltransferase activity; tRNA (guanosine(46)-N7-)-methyltransferase activity
Parent terms: is a tRNA (guanine) methyltransferase activity
